Organism: Homo sapiens
Source: miEAA, GO Annotations indirect mature

microRNAs (555):
hsa-miR-342-5p, hsa-miR-8055, hsa-miR-552-3p, hsa-miR-7854-3p, hsa-miR-28-5p, hsa-miR-5591-5p, hsa-miR-6782-5p, hsa-miR-936, hsa-miR-4258, hsa-miR-6785-5p, hsa-miR-377-5p, hsa-miR-6737-5p, hsa-miR-770-5p, hsa-miR-221-5p, hsa-miR-520b-3p, hsa-miR-606, hsa-miR-3194-3p, hsa-miR-6086, hsa-miR-6081, hsa-miR-583, hsa-miR-579-3p, hsa-miR-708-5p, hsa-miR-625-3p, hsa-miR-7106-5p, hsa-miR-4678,
hsa-miR-6849-3p, hsa-miR-186-3p, hsa-miR-22-3p, hsa-miR-658, hsa-miR-3132, hsa-miR-548at-5p, hsa-miR-6499-3p, hsa-miR-548a-3p, hsa-miR-92a-2-5p, hsa-miR-3922-5p, hsa-miR-6805-3p, hsa-miR-548ad-5p, hsa-miR-4486, hsa-miR-608, hsa-miR-3196, hsa-miR-146a-5p, hsa-miR-4773, hsa-miR-3622b-5p, hsa-miR-3977, hsa-miR-4509, hsa-miR-34a-3p, hsa-miR-500b-3p, hsa-miR-218-5p, hsa-miR-4728-5p, hsa-miR-612,
hsa-miR-512-3p, hsa-miR-3190-5p, hsa-miR-6511a-5p, hsa-miR-4651, hsa-miR-3122, hsa-miR-302e, hsa-miR-548au-5p, hsa-miR-455-3p, hsa-miR-509-3-5p, hsa-miR-383-5p, hsa-miR-582-3p, hsa-miR-6731-5p, hsa-miR-4508, hsa-miR-5588-5p, hsa-miR-548am-3p, hsa-miR-1285-3p, hsa-miR-548h-5p, hsa-miR-5699-3p, hsa-miR-1288-5p, hsa-miR-765, hsa-miR-3184-5p, hsa-miR-4478, hsa-miR-10b-5p, hsa-miR-4779, hsa-miR-494-3p,
hsa-miR-200b-3p, hsa-miR-4293, hsa-miR-106b-5p, hsa-miR-887-5p, hsa-miR-3926, hsa-miR-592, hsa-miR-106a-5p, hsa-miR-548ar-5p, hsa-let-7g-5p, hsa-miR-6850-5p, hsa-miR-6726-5p, hsa-miR-548x-3p, hsa-miR-663a, hsa-miR-520g-3p, hsa-miR-6870-5p, hsa-miR-6775-5p, hsa-miR-1180-3p, hsa-miR-619-5p, hsa-miR-3150a-3p, hsa-miR-4306, hsa-miR-155-5p, hsa-miR-4322, hsa-miR-4458, hsa-miR-668-3p, hsa-miR-6501-3p,
hsa-miR-6510-5p, hsa-miR-548y, hsa-miR-3149, hsa-miR-4738-3p, hsa-miR-4498, hsa-miR-6760-5p, hsa-miR-8485, hsa-miR-1207-5p, hsa-miR-142-5p, hsa-miR-3929, hsa-miR-3910, hsa-miR-149-5p, hsa-miR-18a-5p, hsa-miR-4307, hsa-miR-548c-5p, hsa-miR-145-5p, hsa-miR-4723-5p, hsa-miR-5696, hsa-miR-33a-3p, hsa-miR-593-5p, hsa-miR-124-3p, hsa-miR-190a-5p, hsa-miR-650, hsa-miR-195-5p, hsa-miR-6763-5p,
hsa-miR-20a-5p, hsa-miR-548l, hsa-miR-6771-3p, hsa-miR-369-3p, hsa-miR-4789-5p, hsa-miR-3663-3p, hsa-miR-6756-5p, hsa-miR-942-3p, hsa-miR-4795-5p, hsa-miR-4418, hsa-miR-3175, hsa-miR-885-5p, hsa-miR-664a-3p, hsa-miR-192-5p, hsa-miR-548k, hsa-miR-296-3p, hsa-miR-452-3p, hsa-miR-6757-3p, hsa-miR-372-3p, hsa-miR-4683, hsa-miR-133b, hsa-miR-6836-5p, hsa-miR-449a, hsa-miR-5693, hsa-miR-519d-3p,
hsa-miR-4712-5p, hsa-miR-19a-3p, hsa-miR-5698, hsa-miR-483-5p, hsa-miR-4672, hsa-miR-1911-3p, hsa-miR-6132, hsa-miR-548av-3p, hsa-miR-4776-3p, hsa-miR-744-5p, hsa-miR-16-5p, hsa-miR-302a-3p, hsa-miR-891a-3p, hsa-miR-454-3p, hsa-miR-548av-5p, hsa-miR-1304-5p, hsa-miR-3135b, hsa-miR-6722-3p, hsa-miR-8081, hsa-miR-215-5p, hsa-miR-6090, hsa-let-7f-5p, hsa-miR-149-3p, hsa-miR-217-5p, hsa-miR-378a-5p,
hsa-miR-138-5p, hsa-miR-17-5p, hsa-miR-1228-3p, hsa-miR-29c-3p, hsa-miR-1303, hsa-miR-32-5p, hsa-miR-6769a-5p, hsa-miR-221-3p, hsa-miR-659-3p, hsa-miR-335-5p, hsa-miR-185-3p, hsa-miR-23b-3p, hsa-miR-6513-5p, hsa-miR-548ae-5p, hsa-miR-4318, hsa-miR-1322, hsa-miR-6765-5p, hsa-miR-190b-5p, hsa-miR-4720-5p, hsa-miR-373-3p, hsa-miR-378g, hsa-miR-5011-5p, hsa-miR-6516-5p, hsa-miR-6895-3p, hsa-miR-1273h-5p,
hsa-miR-4430, hsa-miR-6781-5p, hsa-miR-4500, hsa-miR-3135a, hsa-miR-3187-5p, hsa-miR-6807-5p, hsa-miR-762, hsa-miR-6788-5p, hsa-miR-485-5p, hsa-miR-7160-5p, hsa-miR-4693-5p, hsa-miR-580-3p, hsa-miR-632, hsa-miR-15a-5p, hsa-miR-143-3p, hsa-miR-376a-2-5p, hsa-miR-1277-5p, hsa-miR-4421, hsa-miR-4474-5p, hsa-miR-548am-5p, hsa-miR-517a-3p, hsa-miR-6786-3p, hsa-miR-1231, hsa-miR-106a-3p, hsa-miR-4328,
hsa-miR-193b-3p, hsa-miR-6865-5p, hsa-miR-5572, hsa-miR-3158-3p, hsa-miR-301b-3p, hsa-miR-6820-5p, hsa-miR-134-5p, hsa-miR-4252, hsa-miR-30a-3p, hsa-miR-6868-5p, hsa-miR-34a-5p, hsa-miR-6847-5p, hsa-miR-199a-5p, hsa-miR-4730, hsa-miR-302c-3p, hsa-miR-30e-3p, hsa-miR-6802-5p, hsa-miR-520d-3p, hsa-miR-4768-3p, hsa-miR-491-5p, hsa-miR-7846-3p, hsa-miR-4492, hsa-miR-4300, hsa-miR-4324, hsa-miR-92b-3p,
hsa-miR-374b-5p, hsa-miR-6884-5p, hsa-miR-505-3p, hsa-miR-1909-3p, hsa-let-7b-5p, hsa-miR-9-5p, hsa-miR-4284, hsa-miR-1304-3p, hsa-miR-181b-5p, hsa-miR-548o-5p, hsa-miR-3150b-3p, hsa-miR-1228-5p, hsa-miR-4740-5p, hsa-miR-202-3p, hsa-miR-5580-5p, hsa-miR-200c-3p, hsa-miR-653-5p, hsa-miR-511-3p, hsa-miR-559, hsa-miR-34c-5p, hsa-miR-8064, hsa-miR-4517, hsa-miR-6883-5p, hsa-miR-8085, hsa-miR-653-3p,
hsa-let-7c-5p, hsa-miR-6766-5p, hsa-miR-192-3p, hsa-miR-6875-3p, hsa-miR-548au-3p, hsa-miR-152-5p, hsa-miR-483-3p, hsa-miR-597-5p, hsa-miR-15b-5p, hsa-miR-6721-5p, hsa-miR-5090, hsa-miR-4265, hsa-miR-6780a-5p, hsa-miR-216a-5p, hsa-miR-342-3p, hsa-miR-6768-3p, hsa-miR-122b-5p, hsa-miR-8084, hsa-miR-5692b, hsa-miR-920, hsa-miR-5188, hsa-miR-6881-5p, hsa-miR-130a-3p, hsa-miR-4999-5p, hsa-miR-6773-3p,
hsa-miR-526b-3p, hsa-miR-450a-1-3p, hsa-miR-122-5p, hsa-miR-664b-3p, hsa-miR-769-5p, hsa-miR-129-5p, hsa-miR-548ak, hsa-miR-3173-3p, hsa-miR-4799-3p, hsa-miR-4511, hsa-miR-376a-5p, hsa-miR-6748-5p, hsa-miR-181c-5p, hsa-miR-541-3p, hsa-miR-3913-5p, hsa-miR-5008-5p, hsa-miR-30c-1-3p, hsa-miR-548j-3p, hsa-miR-548bb-5p, hsa-miR-126-3p, hsa-miR-4786-5p, hsa-miR-377-3p, hsa-miR-4802-3p, hsa-miR-142-3p, hsa-miR-548az-3p,
hsa-miR-548ae-3p, hsa-miR-7111-5p, hsa-miR-153-3p, hsa-miR-4468, hsa-miR-4266, hsa-miR-128-3p, hsa-miR-324-5p, hsa-miR-944, hsa-miR-205-3p, hsa-miR-6758-5p, hsa-miR-423-5p, hsa-miR-504-3p, hsa-miR-665, hsa-miR-520a-3p, hsa-miR-7162-3p, hsa-miR-6814-5p, hsa-miR-4513, hsa-miR-3692-5p, hsa-miR-6857-3p, hsa-miR-8054, hsa-miR-25-5p, hsa-miR-2054, hsa-miR-370-5p, hsa-miR-4726-3p, hsa-miR-4325,
hsa-miR-6862-5p, hsa-miR-548w, hsa-miR-548d-5p, hsa-miR-17-3p, hsa-miR-4329, hsa-miR-4706, hsa-miR-98-5p, hsa-miR-4288, hsa-miR-216a-3p, hsa-miR-205-5p, hsa-miR-197-5p, hsa-miR-92a-3p, hsa-miR-5000-3p, hsa-miR-1537-5p, hsa-miR-548ar-3p, hsa-miR-520h, hsa-miR-8073, hsa-miR-1-3p, hsa-miR-4452, hsa-miR-4251, hsa-miR-22-5p, hsa-miR-593-3p, hsa-miR-6815-5p, hsa-miR-520c-3p, hsa-miR-573,
hsa-miR-30c-2-3p, hsa-miR-24-3p, hsa-miR-940, hsa-miR-1343-5p, hsa-miR-3689c, hsa-miR-520e-3p, hsa-miR-199b-5p, hsa-miR-324-3p, hsa-miR-4644, hsa-miR-1229-3p, hsa-miR-3689a-3p, hsa-miR-602, hsa-miR-6787-5p, hsa-miR-4763-3p, hsa-miR-4439, hsa-miR-6855-5p, hsa-miR-18a-3p, hsa-miR-5002-5p, hsa-miR-6856-5p, hsa-miR-3652, hsa-miR-4484, hsa-miR-6818-5p, hsa-miR-6891-5p, hsa-miR-548b-5p, hsa-miR-6879-3p,
hsa-miR-6506-5p, hsa-miR-26b-5p, hsa-miR-130b-3p, hsa-miR-615-3p, hsa-miR-4436a, hsa-miR-3170, hsa-miR-4296, hsa-miR-375-3p, hsa-miR-10a-5p, hsa-miR-509-5p, hsa-let-7a-5p, hsa-miR-3614-5p, hsa-miR-6818-3p, hsa-miR-3136-5p, hsa-miR-4466, hsa-miR-299-3p, hsa-miR-6799-5p, hsa-miR-4659b-3p, hsa-miR-6860, hsa-miR-155-3p, hsa-miR-548ay-5p, hsa-miR-31-5p, hsa-miR-6778-5p, hsa-miR-548a-5p, hsa-miR-4760-3p,
hsa-miR-3612, hsa-miR-4280, hsa-miR-6812-5p, hsa-miR-449b-5p, hsa-miR-1253, hsa-miR-548c-3p, hsa-miR-4746-3p, hsa-miR-6516-3p, hsa-miR-6768-5p, hsa-miR-379-5p, hsa-miR-6890-3p, hsa-miR-5001-5p, hsa-miR-3680-5p, hsa-let-7e-5p, hsa-miR-675-5p, hsa-miR-484, hsa-miR-548ap-5p, hsa-miR-429, hsa-miR-4718, hsa-miR-6134, hsa-miR-597-3p, hsa-miR-4781-5p, hsa-miR-548b-3p, hsa-miR-6871-3p, hsa-miR-3666,
hsa-miR-6779-5p, hsa-miR-339-5p, hsa-miR-93-5p, hsa-miR-654-5p, hsa-miR-4803, hsa-miR-548an, hsa-miR-1272, hsa-miR-589-5p, hsa-miR-1827, hsa-miR-2278, hsa-miR-548e-3p, hsa-miR-548i, hsa-miR-5739, hsa-miR-3681-3p, hsa-miR-548ab, hsa-miR-543, hsa-let-7d-5p, hsa-miR-29a-3p, hsa-miR-548ah-3p, hsa-miR-185-5p, hsa-miR-645, hsa-miR-218-1-3p, hsa-miR-6089, hsa-miR-5089-5p, hsa-miR-490-5p,
hsa-miR-4253, hsa-miR-4664-5p, hsa-miR-548aq-3p, hsa-miR-1908-5p, hsa-miR-331-3p, hsa-miR-4635, hsa-miR-4731-5p, hsa-miR-548f-3p, hsa-miR-125b-5p, hsa-miR-3621, hsa-miR-204-5p, hsa-miR-328-3p, hsa-miR-30d-3p, hsa-miR-4314, hsa-miR-627-3p, hsa-miR-4257, hsa-miR-5691, hsa-miR-30b-3p, hsa-miR-1233-5p, hsa-miR-203a-3p, hsa-miR-3688-5p, hsa-miR-302d-3p, hsa-miR-6500-3p, hsa-let-7i-5p, hsa-miR-4684-5p,
hsa-miR-224-5p, hsa-miR-6855-3p, hsa-miR-892a, hsa-miR-548aj-3p, hsa-miR-27b-5p, hsa-miR-7977, hsa-miR-182-3p, hsa-miR-5589-5p, hsa-miR-6825-5p, hsa-miR-3689b-3p, hsa-miR-3139, hsa-miR-101-3p, hsa-miR-383-3p, hsa-miR-2467-3p, hsa-miR-4687-5p, hsa-miR-301a-3p, hsa-miR-6769b-5p, hsa-miR-302b-3p, hsa-miR-3128, hsa-miR-132-3p, hsa-miR-7153-5p, hsa-miR-6827-5p, hsa-miR-6888-5p, hsa-miR-1193, hsa-miR-20b-5p,
hsa-miR-7106-3p, hsa-miR-374a-5p, hsa-miR-146b-5p, hsa-miR-6732-3p, hsa-miR-3616-5p, hsa-miR-30a-5p, hsa-miR-6502-3p, hsa-miR-215-3p, hsa-miR-4784, hsa-miR-190a-3p, hsa-miR-19b-3p, hsa-miR-4695-5p, hsa-miR-4295, hsa-miR-5007-5p, hsa-miR-4286, hsa-miR-6819-5p, hsa-miR-181a-5p, hsa-miR-3118, hsa-miR-939-5p, hsa-miR-4789-3p, hsa-miR-4659a-3p, hsa-miR-27a-5p, hsa-miR-3529-5p, hsa-miR-548j-5p, hsa-miR-1910-3p,
hsa-miR-548s, hsa-miR-5189-5p, hsa-miR-548aq-5p, hsa-miR-548as-5p, hsa-miR-5692c

microRNA set: mitogen-activated protein kinase binding (GO:0051019)
